Rothmund-Thomson syndrome
Homo sapiens, DISEASES (Jensen lab), knowledge channel; confidence from 1 to 5

A skin disease characterized by poikiloderma, congenital bone defects, and an increased risk of osteosarcoma in childhood and skin cancer later in life that has material basis in homozygous or compound heterozygous mutation in the DNA helicase gene RECQL4 on chromosome 8q24.

Identifier: DOID:2732
Synonyms: congenital poikiloderma; poikiloderma congenitale; poikiloderma congenitale of Rothmund-Thomson; poikiloderma congenitales; poikiloderma of Rothmund Thomson; Rothmund-Thomson poikiloderma
Parent terms: is a syndrome; is a Skin Abnormalities; is a Infant, Newborn, Diseases; is a Genetic Skin Diseases; is a DNA Repair-Deficiency Disorders
Child terms with annotated genes: rapadilino syndrome (1)

Genes annotated directly (1):
- RECQL4 (RecQ like helicase 4): confidence 5, MedlinePlus
